Gene set: GOBP_PROTEIN_POLYUBIQUITINATION
Species: Mus musculus
Database: MSigDB 2026.2.Mm, GO biological process
Description: protein polyubiquitination
Exact source: GO:0000209

Members (323):
Gabarap, Ywhae, Rnf7, Trim32, Ube2q2, Akt1, Rnf187, Itch, Skp1, Rnf144a, Anapc5, Rnf7l, Fbxo7, Ube2o, Peli1, Rnf14, Fbxo28, Cul5, Hectd2, Cdc23, Ctnnb1, Amfr, Rnf183, Trim36, Traf2,
Dda1, Magel2, Fbxo45, Ube3c, Trim38, Tdpoz3, Bcl2, Rnf135, Rnf20, Kbtbd6, Trim71, Foxf2, Ddb2, Nod2, Keap1, Anapc10, Ube2g2, Axin1, Tab2, Ube2l3, Rnf185, Tcf25, Hltf, Trim25, Fbxw7,
Bard1, Kctd10, Aktip, Tnks, Ppil2, Prkaa2, Plaa, Marchf8, Ube2dnl2, Setd2, Ate1, Znrf1, Huwe1, Ddx3x, Traf3ip2, Trim3, Klhl3, Tmem129, Trim26, Ube3b, Tdpoz1, Rnf152, Ubr2, Dcaf15, Mkrn1,
Trim30a, Ttc3, Kbtbd7, Ttc36, Tnfaip3, Trim58, Trim60, Trim2, Prkaa1, Trim5, Gcn1, Ube2v2, Dusp22, Asb2, Ubl7, Zfp598, Rnf123, Rc3h1, Rnf186, Ube2b, Xiap, Birc3, Ube2dnl1, Rnf220, Cul1,
Chek2, Btrc, Zfp91, Rnf31, Ube2t, Rnf170, Fbxw11, Ube2a, Topors, Ube2g1, Rnf146, Cbfb, Rffl, Ube3d, Rc3h2, Cdc34, Sash1, Tarbp2, Mkrn3, Jade2, Zswim2, Rnf4, Nedd4l, Cdc26, Hamp2,
Rnf168, Nqo1, Dzip3, Dtl, Stk33, Trim8, Cbl, Ubr5, Atm, Ube4a, Trim10, Mul1, Rnf40, Ube2l6, Rnf5, Fbxo22, D7Ertd443e, Shprh, Rnf34, Stambpl1, Usp25, Rnf216, Rbx1, Foxo4, G2e3,
Marchf5, Mid2, Cep63, Trim56, Hamp, Trim30c, Rnf126, Zdhhc5, Tnks2, Brca1, Otud4, Cul4b, Ube2e2, Rnf114, Nagk, Peli2, Spopfm3, Mgrn1, Rnf26rt, Dtx3l, Rnf115, Ube2d1, Rnf26, Anapc7, Fbxl17,
Gps2, Ube2k, Rnf8, Wwp2, Ikbkb, Sesn2, Ube2h, Nmi, Parp10, Trim30d, Mycbp2, Ube2n, Fbxl7, Trim31, Ube3a, Asb11, Ube2v1, Skp2, Ube4b, Ube2e1, Trip12, Nhlrc1, Usp38, Trim6, Ubox5,
Rnf213, Trim21, Marchf7, Ube2d2b, Marchf1, Ube2j2, Trim55, Rnf167, Fbxo38, Wsb2, Trim65, Rnf6, Rnf125, Ubr4, Mkrn2, Ark2c, Prpf19, Spsb4, Ywhag, Castor1, Rnf25, Dtx4, Ube2q1, Stub1, Syvn1,
Nlrp4c, Arih2, Rnf39, Birc2, Dysf, Fbxo4, Hace1, Spop, Rnf180, Trim45, Sqstm1, Nlrp4f, Asb3, Anapc2, Ptpn22, Ripk2, Rnf166, Trim12c, Anapc16, Pex12, Cdc34b, Trim69, Tdpoz4, Nfe2l1, Irf2bp1,
Cul3, Anapc4, H2ax, Chfr, Ube2ql1, Tax1bp1, Marchf6, Map3k1, Kcmf1, Wdr24, Prkn, Ube2w, Pnkp, Tdpoz8, Fbxo24, Ube2r2, Ube2u, Nlrp4a, Mdc1, Rbck1, Cdc16, Tdpoz5, Ube2c, Ercc8, Traf6,
Klhl20, Sharpin, Smurf1, Pex10, Bfar, Anapc15, Nt5c2, Rnf111, Cblb, Ube2s, Anapc1, Anapc11, Kbtbd2, Wdr77, Rusc1, Peli3, Tdpoz2, Traf7, Wsb1, Nedd4, Spsb3, Znrf2, Ppia, Asb17, Arrdc4,
Klhl42, Cdkn2a, Trim62, Anapc13, Nlrp4e, Hectd1, Hdac6, Rmnd5a, Spopfm2, Ube2e3, Fbxo9, Trim44, Arel1, Rnf41, Nhlrc3, Nlrp4b, Cdc27, Ube2j1, Ube2d3, Trim27, Lrsam1, Ambra1, Ube2d2a
